# hsa-miR-3973

Organism: Homo sapiens
Source: Harmonizome dataset TargetScan Predicted Conserved microRNA Targets
Set type: microRNA
Association: target gene-microRNA associations predicted using conserved miRNA seed sequences
Measurement: association by computational motif search

Genes (501):
NECTIN2, GCC2, TCAF1, TENM1, LHX2, RALGPS1, TMEM229A, MRPS23, SMAD1, LRP2, SMIM3, ADAMTSL3, GALNT1, ASXL2, NUDT10, MOSPD1, ZCCHC2, PTPRE, SEMA4D, ECHDC1, TMEM131, PLEKHA1, GABPA, CCP110, ACTR6,
GCOM1, SAXO6, AHR, CXCL12, TCF7L2, VKORC1L1, ZNF706, LHX8, JAZF1, RAB1A, THSD7A, HNRNPH3, PTK2, TRAPPC8, FXR1, RECK, ZNF142, GMEB2, CFL2, CLCA2, SON, LNPEP, ATXN2, EP400, ZCCHC14,
CSNK1E, KCTD18, ZNF654, MSANTD2, GALR1, HIVEP2, IGIP, CD44, FAM120A, SOX18, FZD7, H3-3B, SPTSSA, HMGA2, ACTR3, DLG5, KLF15, DLX6, TOMM20, PHF13, PARD6B, CBX3, TFAP4, CNR1, MAP1LC3B,
NAV3, ZBTB40, ATXN7, HMGCS1, ADK, BCL10, CSPG5, BAZ2B, BOD1L1, TIMM17A, PAK5, CPSF6, ALDH18A1, CYB5B, CDH8, SP3, SETBP1, SBF2, SGMS2, ROBO2, CPNE2, IL7, ZMIZ1, DCAF7, SESTD1,
EGR1, PTPN2, SYF2, ZNF24, ADARB1, ATP8A1, SRC, HNRNPA3, CLCC1, KLF4, MYO5A, PALM2AKAP2, CSNK2A1, RAP2C, MBD1, SLC1A3, VDR, TMX3, CHD5, IKZF2, LRRC56, CYP3A4, CCNE2, SFXN5, PEX3,
HLTF, PRDM1, GNAO1, INTS6, ADCYAP1, SERINC5, MATN1, IPO11, HNRNPDL, TANC1, IPMK, UBE2D2, GJC1, DSTN, MARCKS, STX7, GBX2, KLHL2, PIP5K1A, MCC, MKX, MPRIP, ZFR, APC, PALLD,
MAPKBP1, MED1, TNKS, TBC1D25, PDIK1L, GPM6A, PPP5C, ZDHHC20, ELL2, CACNA2D3, CLASP2, STT3A, CADM1, MAML3, AUTS2, HOXB8, UCK2, NOL4, PAAF1, TLX3, USP25, C1QL3, NRCAM, PARP8, TSHZ3,
PDE5A, HYOU1, CELF1, HYCC1, NOVA1, WIPF1, ZIC1, FIGN, BTBD7, BRAP, TM2D3, SRSF12, ARPP21, SRSF11, DVL3, STAT5A, SYNPO2L, C2CD2, COL4A1, EML4, NBEA, FAM76B, GAS1, TMBIM6, TMED7,
BPNT2, NAP1L1, KAT6A, HOXC8, SP2, FBXL5, E2F3, TSHZ2, GATAD1, PRPS2, HDAC2, SLC5A3, PRKAA1, PRPF40A, THRAP3, RAB2A, DNM1L, CLCN4, DIRAS2, GLUD1, SNX18, SRSF6, PARD6G, MYCN, PGAP1,
PPFIA3, MORC3, KLHL15, WNK1, RBM25, GALNT2, RTL4, KTN1, AGPS, KREMEN1, ELAVL2, ANP32E, PGK1, ZBTB6, NR4A2, BCOR, SORL1, SMC1A, PSTPIP2, KIAA0408, UBE2W, MAP3K2, TOMM40L, ZC3H7B, HOOK1,
RAPSN, CMIP, EPHA2, RRAGD, GMCL1, MAN1A2, PARM1, RNF144B, TBC1D12, RBM18, SLC41A1, POLR3G, CD109, NMT2, NPAS3, TRIB1, TBC1D15, MMP24, ATP2C1, NAA50, ABHD13, TPD52L3, FSTL1, NAA25, NHLH2,
ARHGAP24, SMAD7, RIMBP2, ADGRF4, PSME3, FOXP2, SIAH3, MATR3, GNAI3, LITAF, YTHDF3, MAP3K9, THSD4, TMEM26, TTC28, ACTR2, INTS2, FLG2, MCL1, MALT1, SLITRK4, TSC22D2, MAML1, MTMR6, PLEKHA8,
TOR1AIP2, RP1L1, ZMYND11, SCAMP5, LIN7C, DTL, MEIS2, SOS1, DNAJB5, SLC40A1, ABCA1, SH3RF3, KMT2C, OTULINL, CPEB3, KLHL29, GLYR1, TBKBP1, MIA3, ENPP1, EPAS1, DSC3, CELF4, MS4A2, EBF3,
ARAP2, CORO1C, UBE2N, TGFBR1, RPS6KA3, NAALADL2, PAPOLG, MYLK3, TBC1D9, PODXL, PEAK1, SIK2, LIMK1, FBN1, RAB21, FOXO1, SAMTOR, ARIH1, L1CAM, ADAMTS19, RTL3, RCC2, TMC5, AGFG1, NFYB,
LARP4, ARHGAP5, DPYSL5, E2F1, NANP, CRTC2, RBSN, ZNF362, CUX1, KIF26B, PTPRJ, MTMR7, BCL11A, CDK13, WIPI2, SSH2, TM9SF3, ENC1, RAPGEF5, ANP32A, SCAI, RSBN1, KPNA1, CDKN1A, ELK4,
ARID4B, TET3, HBEGF, LMBR1, PARP11, PAK2, RB1, EXD2, ENY2, IFFO2, EPHB2, ARL4C, MAF, UBE2J1, TSC1, TRPS1, COL4A4, ZNF644, RUNX1T1, AFF4, GPC6, MLLT1, ADCY2, STIM2, CCDC85C,
TMTC1, ARID2, CCDC142, RASAL2, EPHB4, ZFP91, SENP6, TTYH2, TBC1D30, ZNF831, RAB8B, ZBTB39, CCND2, SLF2, RBM12, PCDH19, MYLK, RAB11A, PCNX1, LYSMD3, DNAJC16, DCUN1D5, ATRX, ENAH, TIGAR,
PCDHA7, PCDHAC2, PCDHAC1, EFNB1, PCDHA2, MTCL3, RAD23B, PCDHA3, PCDHA1, PCDHA6, PCDHA4, PCDHA5, PCDHA8, PCDHA9, PCDHA10, PCDHA11, PCDHA12, PCDHA13, CCDC6, MFAP3, AKAP19, DSTYK, ERBB4, GGA2, GFRA1,
LIN28B, NR4A3, KPNA4, SCAMP1, ANTXR2, FZD3, EFCAB14, PGR, CLSPN, A1CF, RAB3B, PDK3, STX17, CHM, C18orf54, PLEKHM1, ULK2, TRDMT1, NUS1, NT5C2, L2HGDH, KLHL4, PURB, PCGF3, RTL10,
DCP2, SHROOM3, TRIM13, DYRK1A, GUCD1, GABRA4, SLC30A8, GRHL2, ABHD2, KIAA1549L, ARMH3, SREK1IP1, WBP1L, MXD1, KLHL3, OTULIN, CYP27C1, BNC2, LPP, FLRT2, LAMC1, THRB, CREB3L2, LCOR, MYLK4,
IQSEC1

Link: http://www.targetscan.org/cgi-bin/targetscan/vert_70/targetscan.cgi?mirg=hsa-miR-3973
